Organism: Mus musculus
Source: MSigDB 2026.2.Mm, GO cellular component

Members (11):
Coq6 Coq5 Coq7 Gtpbp6 Coq8a Gtpbp8 Coq2 Mtg2 Dusp18 Coq4 Coq3

Gene set: GOCC_EXTRINSIC_COMPONENT_OF_MITOCHONDRIAL_INNER_MEMBRANE
extrinsic component of mitochondrial inner membrane
Exact source: GO:0031314
